Encyocratella olivacea: curated Gene Ontology annotations
Source: UniProt-GOA
Evidence codes: EXP inferred from experiment

extracellular region (cellular component, GO:0005576)
- P0DW95 (Beta-theraphotoxin-Eo1a): located in, EXP PMID:35095499
